Organism: Homo sapiens
Source: MSigDB 2026.2.Hs, Human Phenotype Ontology

Members (17):
- FAM177A1 (family with sequence similarity 177 member A1)
- TGFBR2 (transforming growth factor beta receptor 2)
- KCNJ2 (potassium inwardly rectifying channel subfamily J member 2)
- CKAP2L (cytoskeleton associated protein 2L)
- FRA10AC1 (FRA10A associated CGG repeat 1)
- FAAP100 (FA core complex associated protein 100)
- ALG3 (ALG3 alpha-1,3- mannosyltransferase)
- PIGH (phosphatidylinositol glycan anchor biosynthesis class H)
- ERBB2 (erb-b2 receptor tyrosine kinase 2)
- DLEC1 (DLEC1 cilia and flagella associated protein)
- HEPHL1 (hephaestin like 1)
- RPL17 (ribosomal protein L17)
- RAB3GAP2 (RAB3 GTPase activating non-catalytic protein subunit 2)
- SALL1 (spalt like transcription factor 1)
- WWOX (WW domain containing oxidoreductase)
- KCNJ5 (potassium inwardly rectifying channel subfamily J member 5)
- RNF6 (ring finger protein 6)

Set: HP_CLINODACTYLY_OF_THE_5TH_TOE
Clinodactyly of the 5th toe. Bending or curvature of a fifth toe in the tibial direction (i.e., towards the big toe). [https://orcid.org/0000-0002-0736-9199]
Exact source: HP:0001864
